Organism: Bos taurus
Source: Gene Ontology annotations
Aspect: biological process
Evidence codes: IBA biological aspect of ancestor; IEA electronic annotation

Genes annotated directly (2):
- OC90 (otoconin 90): involved in, IEA
- OTOP1 (otopetrin 1): involved in, IBA

Further genes annotated to more specific terms (1):
ATG4B

GO term: otolith mineralization
The precipitation of specific crystal forms of calcium carbonate with extracellular matrix proteins in the otolith organs of the vertebrate inner ear.
Identifier: GO:0045299
Parent terms: is a biomineral tissue development; is a animal gross anatomical part developmental process; part of otolith development
Child terms with annotated genes: otolith mineralization completed early in development (1)
